# Nuclear speckle spliceosome subcomplex

Organism: Homo sapiens
Source: Harmonizome dataset CM4AI U2OS Cell Map Protein Localization Assemblies
Set type: biological term
Association: protein-biological term associations from integrated AP-MS interactions and IF imaging
Measurement: association by data aggregation

Genes (60):
KIF22, SNRPA1, PRPF40A, BAZ2A, PLRG1, RSRC2, RBM26, SF3B2, THRAP3, U2SURP, GTF2H4, CWF19L2, WTAP, NCBP3, CDK11B, CCDC32, BCLAF1, SF3B4, RBM17, RBM15B, RBM25, SYF2, PPIE, TRIP12, SNRPB2,
RBM8A, SF3B1, GPATCH8, SART1, SLU7, NEUROG3, SNRPA, SETD2, FNBP4, RBM27, SRRM2, ZC3H14, SRSF6, CACTIN, PRPF19, PRP4K, PPIG, LUC7L3, BCAS2, BMP2K, SLC4A1AP, ZC3H18, KCNN4, SON, CWC22,
CHTOP, CCDC12, CWC25, RBM10, SRSF4, UNK, SRSF11, RBM42, PNN, ARGLU1
